# MCM9-related gametogenic failure

Organism: Homo sapiens
Source: GenCC gene-disease validity submissions

Genes (1):
- MCM9 (minichromosome maintenance 9 homologous recombination repair factor): definitive (autosomal recessive, ClinGen) PMID:21987787 PMID:22771115

Identifier: MONDO:1060226
